decreased CMG replicative helicase activity
Schizosaccharomyces pombe, PomBase single-locus phenotype annotations

A molecular function phenotype in which the observed rate of CMG replicative helicase activity, the 3'-5' DNA helicase activity that unwinds DNA during nuclear DNA replication, is decreased.

Identifier: FYPO:0007811
Synonyms: decreased 3'-5' DNA helicase activity during DNA replication; decreased Cdc45-MCM-GINS helicase activity; decreased Cdc45-MCM-GINS replicative helicase activity; decreased replicative helicase activity
Parent terms: is a abnormal 3'-5' DNA helicase activity

Genes whose perturbation gives this phenotype (1):
- cdc45 (DNA replication pre-initiation complex subunit Cdc45): cdc45-3A (amino_acid_mutation, Not assayed or wild type, Enzyme assay data) PMID:34108240; cdc45-3E (amino_acid_mutation, Not assayed or wild type, Enzyme assay data) PMID:34108240; cdc45-3D (amino_acid_mutation, Not assayed or wild type, Enzyme assay data) PMID:34108240
